GO0060761 negative regulation of response to cytokine stimulus
Rattus norvegicus, miEAA, miRWalk GO mature

microRNAs (1):
- rno-miR-146a-5p
